GO0021913 regulation of transcription from rna polymerase ii promoter involved in ventral spinal cord interneuron specification
Homo sapiens, miEAA, miRWalk GO mature

microRNAs (2):
- hsa-miR-10b-5p
- hsa-miR-196a-5p
